Structure: Dppp
Species: Caenorhabditis elegans
Database: WormBase anatomy annotations
Description: embryonic cell
Identifier: WBbt:0006258
Parent terms: is a embryonic cell

Genes expressed here (3):
- pes-1 (Forkhead box protein pes-1): WBPaper00001926
- fkh-2 (Forkhead box protein fkh-2): WBPaper00004461
- pal-1 (Homeobox protein pal-1): WBPaper00004499

Genes expressed here: WBPaper00040986 (14):
- cdc-5L (Cell division cycle 5-like protein)
- ceh-21 (Homeobox protein ceh-21)
- ceh-41 (Homeobox domain-containing protein)
- dhhc-10 (Palmitoyltransferase)
- elt-6 (Transcription factor elt-6)
- fkh-4 (Forkhead box protein fkh-4)
- lin-26 (Transcription factor lin-26)
- mep-1 (MOG interacting and ectopic P-granules protein 1)
- moe-3 (CCCH-type zinc finger protein moe-3)
- pbrm-1 (Bromo domain-containing protein;HMG box domain-containing protein)
- R144.3 (C2H2-type domain-containing protein)
- saeg-2 (Suppressor of activated egl-4 protein 2)
- swsn-7 (ARID domain-containing protein;SWI/SNF chromatin remodeling complex subunit swsn-7)
- tbx-8 (T-box transcription factor tbx-8)
